Curated gene-disease associations, DisGeNET
Organism: Homo sapiens

PREGNANCY LOSS, RECURRENT, SUSCEPTIBILITY TO, 2: F2
PREGNANCY LOSS, RECURRENT, SUSCEPTIBILITY TO, 3: ANXA5
PREIMPLANTATION EMBRYONIC LETHALITY 1: TLE6
PREIMPLANTATION EMBRYONIC LETHALITY 2: PADI6
PREMATURE CHROMATID SEPARATION TRAIT: BUB1B
PREMATURE OVARIAN FAILURE 10: MCM8
PREMATURE OVARIAN FAILURE 11: ERCC6
PREMATURE OVARIAN FAILURE 12: SYCE1
PREMATURE OVARIAN FAILURE 13: MSH5
PREMATURE OVARIAN FAILURE 14: GDF9
PREMATURE OVARIAN FAILURE 3 (disorder): FOXL2
PREMATURE OVARIAN FAILURE 7 (disorder): NR5A1
PREMATURE OVARIAN FAILURE 8: STAG3
PREMATURE OVARIAN FAILURE 9: HFM1
PRIMARY ALDOSTERONISM, SEIZURES, AND NEUROLOGIC ABNORMALITIES: CACNA1D
PRKAR1B-related neurodegenerative dementia with intermediate filaments: PRKAR1B
PROGRESSIVE EXTERNAL OPHTHALMOPLEGIA WITH MITOCHONDRIAL DNA DELETIONS, AUTOSOMAL DOMINANT, 6: DNA2
PROGRESSIVE EXTERNAL OPHTHALMOPLEGIA WITH MITOCHONDRIAL DNA DELETIONS, AUTOSOMAL RECESSIVE: POLG, TK2
PROGRESSIVE EXTERNAL OPHTHALMOPLEGIA WITH MITOCHONDRIAL DNA DELETIONS, AUTOSOMAL RECESSIVE 1: POLG
PROGRESSIVE EXTERNAL OPHTHALMOPLEGIA WITH MITOCHONDRIAL DNA DELETIONS, AUTOSOMAL RECESSIVE 2: RNASEH1
PROGRESSIVE EXTERNAL OPHTHALMOPLEGIA WITH MITOCHONDRIAL DNA DELETIONS, AUTOSOMAL RECESSIVE 3: TK2
PROGRESSIVE EXTERNAL OPHTHALMOPLEGIA WITH MITOCHONDRIAL DNA DELETIONS, AUTOSOMAL RECESSIVE 4: DGUOK
PROGRESSIVE EXTERNAL OPHTHALMOPLEGIA WITH MITOCHONDRIAL DNA DELETIONS, AUTOSOMAL RECESSIVE 5: TOP3A
PROPERDIN DEFICIENCY, X-LINKED: CFP
PROSTATE CANCER, HEREDITARY, 2: ELAC2
PROSTATE CANCER, SUSCEPTIBILITY TO: MSH5
PROSTATE CANCER/BRAIN CANCER SUSCEPTIBILITY (finding): EPHB2
PROTEASOME-ASSOCIATED AUTOINFLAMMATORY SYNDROME 1: PSMB8
PROTEASOME-ASSOCIATED AUTOINFLAMMATORY SYNDROME 2: POMP
PROTEASOME-ASSOCIATED AUTOINFLAMMATORY SYNDROME 3: PSMB9
PROTEIN Z DEFICIENCY: PROZ
PROTOPORPHYRIA, ERYTHROPOIETIC, 1: FECH
PROTOPORPHYRIA, ERYTHROPOIETIC, 2: CLPX
PSEUDO-TORCH SYNDROME 1: OCLN
PSEUDO-TORCH SYNDROME 2: USP18
PSEUDOHYPOALDOSTERONISM, TYPE IID: KLHL3
PSEUDOHYPOALDOSTERONISM, TYPE IIE: CUL3
PSEUDOHYPOPARATHYROIDISM, TYPE IB: GNAS, STX16
PSORIASIS 13, SUSCEPTIBILITY TO: TRAF3IP2
PSORIASIS 15, PUSTULAR, SUSCEPTIBILITY TO: AP1S3
